GO term: response to polyamine macromolecule
Species: Rattus norvegicus
Database: Gene Ontology annotations
Description: Any process that results in a change in state or activity of a cell or an organism (in terms of movement, secretion, enzyme production, gene expression, etc.) as a result of a polyamine macromolecule stimulus.
Identifier: GO:1904583
Synonyms: response to polyamine; response to polyamines
Parent terms: is a response to nitrogen compound
Child terms with annotated genes: cellular response to polyamine macromolecule (6)
Aspect: biological process
Evidence codes: ISO sequence orthology

Genes annotated directly (1):
- Col6a1 (collagen type VI alpha 1 chain): acts upstream of or within, ISO

Further genes annotated to more specific terms (6):
- Jund (JunD proto-oncogene, AP-1 transcription factor subunit)
- Mir222 (microRNA 222)
- Tp53 (tumor protein p53)
- Celf1 (CUGBP, Elav-like family member 1)
- Cdk4 (cyclin-dependent kinase 4)
- Oaz1 (ornithine decarboxylase antizyme 1)
